RORB+ OTOGL+ Layer 3 Glutamatergic Neuron CL0000679
Homo sapiens, Enrichr library Azimuth Cell Types 2021

Set type: marker genes of a cell type
Resource: https://azimuth.hubmapconsortium.org/

Genes (10):
DPP10, PYDC2-AS1, CPNE4, TSHZ2, RORB, COL22A1, OTOGL, PLCH1, RMST, NCAM2
